Organism: Danio rerio
Source: Gene Ontology annotations
Aspect: molecular function
Evidence codes: IEA electronic annotation

Genes annotated directly (1):
- gcnt3 (glucosaminyl (N-acetyl) transferase 3, mucin type): enables, IEA

GO term: N-acetyllactosaminide beta-1,6-N-acetylglucosaminyltransferase activity
Catalysis of the reaction: a beta-D-galactosyl-1,4-N-acetyl-beta-D-glucosaminyl derivative + UDP-N-acetyl-alpha-D-glucosamine = an N-acetyl-beta-D-glucosaminyl-1,6-beta-D-galactosyl-1,4-N-acetyl-beta-D-glucosaminyl derivative + UDP + H+.
Identifier: GO:0008109
Parent terms: is a acetylglucosaminyltransferase activity
